Organism: Rattus norvegicus
Source: Rat Genome Database disease ontology annotations
Evidence codes: ISO sequence orthology

Genes annotated directly (1):
- Cav1 (caveolin 1): ISO from OMIM; ISO from ClinVar PMID:25356970

Disease: Familial Partial Lipodystrophy Type 7
Identifier: DOID:9001140
Synonyms: FPLD7; LCCNS; Lipodystrophy with Congenital Cataracts and Neurodegeneration; PARTIAL LIPODYSTROPHY, CONGENITAL CATARACTS, AND NEURODEGENERATION SYNDROME
Parent terms: is a familial partial lipodystrophy; is a cataract; is a Nervous System Heredodegenerative Disorders
